Organism: Homo sapiens
Source: Enrichr library Rare Diseases AutoRIF ARCHS4 Predictions
Set type: genes associated with a disease
Resource: https://amp.pharm.mssm.edu/geneshot/

Genes (200):
C1R, AOX1, ARHGEF10L, TRIP10, MYO1C, DAB2IP, ACADVL, MAOB, MST1, CDC42BPB, ILRUN, ZDHHC5, ARHGEF11, PPP1R12C, LDHD, KIF1C, HPR, PCYT2, FAM168B, MAP4, BAG6, DVL3, GPR107, MGAT4B, MINK1,
PCK2, APOC1, ITIH1, AKT1S1, ACO1, BCAR1, NACC1, SKI, CAPNS1, GRINA, RAB35, GBF1, H6PD, NOMO2, ANKRD52, ERF, ACIN1, PXDC1, SEC16B, CRTAP, INTS1, ABL1, MGAT1, TMT1A, ZSWIM8,
AP3D1, CTNNA1, ITGB5, ACSM5, UBR4, GANAB, GCN1, TNS2, LRP5, SURF4, GSN, CYFIP1, SPTBN1, TFE3, ACTN4, SPTAN1, SLC38A10, CNOT12, CIC, PTPA, PAH, CLUH, SLC4A2, SDF4, SUPT6H,
PPP6R2, RAD23B, TNS3, PDXK, LAMP1, OGFR, NOP9, AGPAT3, RRBP1, LRRC59, EPB41L2, CTIF, ADH1B, COL18A1, INPPL1, LSS, RXRA, PNPLA6, RETSAT, HSD17B6, TMEM259, EPAS1, NDST1, SLC2A2, LRP1,
KDM5C, MTSS2, PLG, SORBS3, FURIN, SBF1, GAA, AKT1, NAGLU, SLC39A7, INF2, SORT1, TBC1D9B, SASH1, PROC, PTPN23, TJP2, LASP1, CERS2, NFE2L1, SPSB1, PVR, MAT1A, ZBTB47, APH1A,
BCL2L2, HIRA, AMBP, C4B, HTT, DVL1, SNX33, EIF4G1, ARFGAP1, ATN1, TPCN1, SCAF1, ADIPOR2, ARHGAP35, NUCB1, C1S, ATRN, HDLBP, OGDH, LAMB2, ANAPC2, SLC39A14, SLC12A4, ATXN7L3, TAOK2,
BOK, GJB1, PHRF1, FGB, HTRA1, ORM2, CEP170B, SEC61A1, PRRC2A, MOGS, NCOR2, MPRIP, P4HB, CD81, ALDH4A1, ARHGEF17, CPB2, SELENOP, VTN, NID1, ZCCHC24, BLTP2, APLP2, C3, CLPTM1,
TMEM63B, EPHX1, PLXNB2, PIEZO1, CENPB, NECTIN2, PLEKHM2, RUSF1, POR, TF, SMG5, CDC42EP1, NOMO1, ZC3H7B, C8A, UPF1, C4A, NACC2, AGT, GLUD1, FLII, TMBIM1, CHMP4B, PC, MAPKAPK2

Set: Syringomyelia
